Organism: Homo sapiens
Source: Enrichr library PFOCR Pathways 2023
Set type: genes read from a pathway figure of a published paper
Resource: https://pfocr.wikipathways.org/

Genes (9):
TYR TRADD SSB RELB TRAF2 TRAF6 ATM CD40 TRAF3

Set: PMC6401500 F2
Study: PMC6401500
